Disease: Hepatitis, Chronic
Species: Homo sapiens
Database: Comparative Toxicogenomics Database
Identifier: MESH:D006521

Marker or mechanism genes (21):
- ACTA2 (actin alpha 2, smooth muscle): PMID 22879914
- ATOX1 (antioxidant 1 copper chaperone): PMID 25053573
- ATP7A (ATPase copper transporting alpha): PMID 25053573
- CASP3 (caspase 3): PMID 22879914
- CAT (catalase): PMID 25053573
- CCS (copper chaperone for superoxide dismutase): PMID 25053573
- COMMD1 (copper metabolism domain containing 1): PMID 22879914, 25053573
- COX17 (cytochrome c oxidase copper chaperone COX17): PMID 25053573
- CP (ceruloplasmin): PMID 25053573
- GNMT (glycine N-methyltransferase): PMID 19146867
- GPX1 (glutathione peroxidase 1): PMID 25053573
- HGF (hepatocyte growth factor): PMID 22879914
- KRT19 (keratin 19): PMID 22879914
- KRT7 (keratin 7): PMID 22879914
- MET (MET proto-oncogene, receptor tyrosine kinase): PMID 22879914
- MKI67 (marker of proliferation Ki-67): PMID 22879914
- MT1A (metallothionein 1A): PMID 25053573
- SMAD2 (SMAD family member 2): PMID 22879914
- SOD1 (superoxide dismutase 1): PMID 25053573
- STAT3 (signal transducer and activator of transcription 3): PMID 22879914
- TGFB1 (transforming growth factor beta 1): PMID 22879914

Therapeutic target genes (1):
- IFNA2 (interferon alpha 2): PMID 15516819
